Gene list: PMC2882122__F4
Species: Homo sapiens
Database: Harmonizome dataset PFOCR Pathway Figure Associations 2024
Description: Selection of expression patterns and activities of members of the cadherin superfamily in cancer (Pathway Figure Optical Character Recognition, )
Study: PMC2882122
Link: https://pfocr.wikipathways.org/figures/PMC2882122__F4.html
Set type: pathway
Association: protein-pathway associations extracted from figures in published literature
Measurement: association by literature curation

Genes (11):
- APC (APC regulator of Wnt signaling pathway)
- AR (androgen receptor)
- CDH1 (cadherin 1)
- CDH10 (cadherin 10)
- CDH13 (cadherin 13)
- CDH2 (cadherin 2)
- CDH5 (cadherin 5)
- DCHS1 (dachsous cadherin-related 1)
- FAT4 (FAT atypical cadherin 4)
- GPI (glucose-6-phosphate isomerase)
- PCDH11Y (protocadherin 11 Y-linked)
